Phenotype: GABA levels variant
Species: Caenorhabditis elegans
Database: WormBase phenotype annotations
Description: Animals exhibit variations in the amount of GABA compared to control animals at a defined stage.
Identifier: WBPhenotype:0000552
Parent terms: is a organism metabolism processing variant

Genes whose perturbation gives this phenotype (2):
- exp-1 (Gamma-aminobutyric acid receptor exp-1): (allele) WB:WBVar00242455
- unc-25 (Glutamate decarboxylase;Glutamate decarboxylase 1): (allele) WB:WBVar00143000
